# Effector memory T cell, Eye

Organism: Homo sapiens
Source: CellMarker 2.0
Tissue: Eye
Condition: normal

Marker genes (6):
- CTLA4 (cytotoxic T-lymphocyte associated protein 4): reported as CTLA-4; experiment (PMID 35242144)
- PDCD1 (programmed cell death 1): reported as PD-1; experiment (PMID 35242144)
- PDL-1: experiment (PMID 35242144)
- RIPK1 (receptor interacting serine/threonine kinase 1): experiment (PMID 35242144)
- RIPK3 (receptor interacting serine/threonine kinase 3): experiment (PMID 35242144)
- TNFRSF1A (TNF receptor superfamily member 1A): reported as TNFR1; experiment (PMID 35242144)

Cell Ontology: CL:0000813
Papers: A Necroptosis-Related Prognostic Model of Uveal Melanoma Was Constructed by Single-Cell Sequencing Analysis and Weighted Co-Expression Network Analysis Based on Public Databases. Frontiers in immunology 2022 (PMID 35242144)
